Gene set: iliac artery endothelial cell
Species: Homo sapiens
Database: Harmonizome dataset TISSUES Text-mining Tissue Protein Expression Evidence Scores
Set type: tissue
Association: protein-tissue associations from automated text-mining of biomedical literature
Measurement: association by text-mining

Genes (16):
HOXD3, HOXA10, HOXD9, HOXA9, SELE, MUC4, PDGFB, ICAM1, ESAM, IL1B, F8, IL10, CXCL8, VCAM1, SELP, NOS3
